GW806290X
Homo sapiens, Probes & Drugs

Targets (36):
- AAK1 (AP2 associated kinase 1): inhibitor; biochemical pActivity 5.97
- ADCK1 (aarF domain containing kinase 1): inhibitor; biochemical pActivity 5.74
- AKT1 (AKT serine/threonine kinase 1): inhibitor; biochemical pActivity 5.71
- AKT2 (AKT serine/threonine kinase 2): inhibitor; biochemical pActivity 5.88
- AKT3 (AKT serine/threonine kinase 3): inhibitor; biochemical pActivity 5.75
- CAMK1G (calcium/calmodulin dependent protein kinase IG): inhibitor; biochemical pActivity 7.3
- CDK16 (cyclin dependent kinase 16): inhibitor; biochemical pActivity 6.0
- CDK2 (cyclin dependent kinase 2): biochemical pActivity 8.21
- CDK4 (cyclin dependent kinase 4): biochemical pActivity 7.25
- CDK6 (cyclin dependent kinase 6): inhibitor; biochemical pActivity 5.86
- CDK9 (cyclin dependent kinase 9): inhibitor; biochemical pActivity 7.0
- CDKL5 (cyclin dependent kinase like 5): inhibitor; biochemical pActivity 7.02
- CLK1 (CDC like kinase 1): inhibitor; biochemical pActivity 6.97
- CLK4 (CDC like kinase 4): inhibitor; biochemical pActivity 7.24
- CSNK1A1 (casein kinase 1 alpha 1): inhibitor; biochemical pActivity 5.79
- CSNK1D (casein kinase 1 delta): inhibitor; biochemical pActivity 6.12
- CSNK1E (casein kinase 1 epsilon): inhibitor; biochemical pActivity 5.98
- DYRK1A (dual specificity tyrosine phosphorylation regulated kinase 1A): inhibitor; biochemical pActivity 5.99
- FLT3 (fms related receptor tyrosine kinase 3): inhibitor; biochemical pActivity 7.21
- GSK3A (glycogen synthase kinase 3 alpha): inhibitor; biochemical pActivity 6.51
- GSK3B (glycogen synthase kinase 3 beta): inhibitor; biochemical pActivity 6.92; cellular pActivity 6.1
- MAP2K1 (mitogen-activated protein kinase kinase 1): inhibitor; biochemical pActivity 5.76
- MAP2K2 (mitogen-activated protein kinase kinase 2): inhibitor; biochemical pActivity 5.81
- MAPK10 (mitogen-activated protein kinase 10): inhibitor; biochemical pActivity 5.91
- MAPK8 (mitogen-activated protein kinase 8): inhibitor; biochemical pActivity 6.27
- MAPK9 (mitogen-activated protein kinase 9): inhibitor; biochemical pActivity 5.94
- MELK (maternal embryonic leucine zipper kinase): inhibitor; biochemical pActivity 5.63
- MYLK3 (myosin light chain kinase 3): inhibitor; biochemical pActivity 5.77
- NEK3 (NIMA related kinase 3): inhibitor; biochemical pActivity 5.7
- NEK9 (NIMA related kinase 9): inhibitor; biochemical pActivity 5.99
- NQO1 (NAD(P)H quinone dehydrogenase 1): inhibitor; biochemical pActivity 5.98
- NUAK1 (NUAK family kinase 1): inhibitor; biochemical pActivity 6.15
- PIP4K2C (phosphatidylinositol-5-phosphate 4-kinase type 2 gamma): inhibitor; biochemical pActivity 7.01
- PRKCD (protein kinase C delta): inhibitor; biochemical pActivity 5.78
- RIOK2 (RIO kinase 2): inhibitor; biochemical pActivity 6.74
- TGFBR2 (transforming growth factor beta receptor 2): inhibitor; biochemical pActivity 6.91
